# Pan-muscle cell, Muscle

Organism: Mus musculus
Source: CellMarker 2.0
Tissue: Muscle
Condition: normal

Marker genes (1):
- Ttn (titin): experiment (PMID 33311457)

Papers: Single-nucleus transcriptomics reveals functional compartmentalization in syncytial skeletal muscle cells. Nature communications 2020 (PMID 33311457)
